# PXK (PX domain containing serine/threonine kinase like)

Organism: Homo sapiens
Source: KEA3, PhosphoNetworks.rawKSI library
Content: substrates found on protein microarrays (PhosphoNetworks)

Substrates (23):
- ARHGAP20 (Rho GTPase activating protein 20)
- AURKC (aurora kinase C)
- CSRP3 (cysteine and glycine rich protein 3)
- EZH1 (enhancer of zeste 1 polycomb repressive complex 2 subunit)
- FGR (FGR proto-oncogene, Src family tyrosine kinase)
- GNA12 (G protein subunit alpha 12)
- MTA1 (metastasis associated 1)
- NFATC4 (nuclear factor of activated T cells 4)
- NUP133 (nucleoporin 133)
- NUP42 (nucleoporin 42)
- OTUD7B (OTU deubiquitinase 7B)
- PDS5A (PDS5 cohesin associated factor A)
- PNO1 (partner of NOB1 homolog)
- PRKACA (protein kinase cAMP-activated catalytic subunit alpha)
- PRKCB (protein kinase C beta)
- PRKD2 (protein kinase D2)
- SFMBT1 (Scm like with four mbt domains 1)
- SMARCC2 (SWI/SNF related BAF chromatin remodeling complex subunit C2)
- SOX10 (SRY-box transcription factor 10)
- TRIP10 (thyroid hormone receptor interactor 10)
- UBE2L3 (ubiquitin conjugating enzyme E2 L3)
- WDR45B (WD repeat domain 45B)
- ZHX2 (zinc fingers and homeoboxes 2)
